DisGeNET Gene-Disease Associations
Organism: Homo sapiens
Source: Harmonizome
Gene-disease associations sourced from curated repositories, GWAS catalogues, animal models and the scientific literature

## Chronic Sinus Disease
Genes: NELFCD

## Partial Trisomy Of Chromosome 17
Genes: PMP22, PXMP2

## Papillary Thyroid Cancer
disease cluster belonging to disease group cancer (Genetic Association Database)
Genes: BRAF, SMUG1, TG

## Congenintal Hereditary Endothelial Dystrophy
Genes: CDK13, COL8A2, OVOL2, SLC4A11, VSX1

## Autoimmune Demyelinating Disease
Genes: AQP4, HLA-DQA1, HLA-DRB1, MOG, SPP1

## Adult Acute Basophilic Leukemia
Genes: CSF3, EBI3, GATA1, IL18R1, MYB

## Plasmacytoma Anaplastic
Genes: NSF

## Gracile Syndrome (Disorder)
Genes: ABCB6, BCS1L

## Hiv Enteropathy
Genes: TAC1

## Advanced Cervical Carcinoma
Genes: MET

## Cerebral Thrombus
Genes: PLAT, SERPINC1, VWF

## Metastatic Malignant Peripheral Nerve Sheath Tumor
Genes: BRAF

## Inflammatory Linear Verrucous Epidermal Nevus
Genes: FLG, HRAS, IVL, KRAS, NRAS

## Congenital Neuroblastoma
Genes: ALK, MYCN

## Keratinization Of Ocular Surface
Genes: TGM1

## Copd, Severe Early-Onset
Genes: ELN, FEV

## Chronic Pulmonary Heart Disease
Genes: CFTR

## Supranuclear Ophthalmoplegia
A vertical gaze palsy with inability to direct the gaze of the eyes downwards. (Human Phenotype Ontology, HP_0000623)
Genes: ATXN1, ATXN2, ATXN3, ATXN7, GBA1

## Malignant Basal Cell Tumor
Genes: PTCH1

## Spinal Degenerative Disorder
Genes: LEP, SOCS3, TNF, VDR

## Tumour Ulceration
Genes: BRAF, CDKN1A, MTAP, PARP1, TP53

## Inflammatory Polyp
Genes: GREM1, HRAS

## Autoimmune Urticaria
Genes: CD63, FCER2

## Hereditary C1 Esterase Inhibitor Deficiency
Genes: SERPING1

## Left Main Coronary Artery Stenosis
Genes: ACE, CAD, TRAF3IP2

## Acute Vascular Graft Rejection
Genes: CD59, FGL2, KL, TNF

## Advanced Oral Cavity Squamous Cell Carcinoma
Genes: TP53

## Herpes Simplex Encephalitis, Susceptibility To, 2
Genes: TLR3

## Primary Lateral Sclerosis
Genes: SPG7

## Lung Non-Keratinizing Squamous Cell Carcinoma
Genes: KRT5

